# calcium, potassium:sodium antiporter activity

Organism: Caenorhabditis elegans
Source: Gene Ontology annotations
Aspect: molecular function
Evidence codes: IBA biological aspect of ancestor

Enables the transfer of a solute or solutes from one side of a membrane to the other according to the reaction: Ca2+(in) + K+(in) + Na+(out) = Ca2+(out) + K+(out) + Na+(in).

Genes annotated directly (2):
- ncx-4 (Sodium/calcium exchanger membrane region domain-containing protein): enables, IBA
- ncx-5 (Sodium/calcium exchanger membrane region domain-containing protein): enables, IBA

Identifier: GO:0008273
Parent terms: is a calcium:sodium antiporter activity; is a solute:potassium antiporter activity
